Organism: Homo sapiens
Source: Orphanet rare diseases and associated genes

Associated genes (3):
- DLK1 (delta like non-canonical Notch ligand 1): role in the phenotype, PMID:18176563
- MEG3 (maternally expressed 3): role in the phenotype, PMID:18176563 PMID:24801763
- RTL1 (retrotransposon Gag like 1): role in the phenotype, PMID:18176563

Disease: Kagami-Ogata syndrome due to maternal 14q32.2 hypermethylation
Identifier: ORPHA:254534
Parent terms: is a Kagami-Ogata syndrome
